Factor: ZFP36 (ZFP36 zinc finger CCCH-type) (part 1 of 3)
Species: Homo sapiens
Database: GTRD 20.06
Method: at least one ChIP-seq meta-cluster of the factor in the promoter, -1000 to +100 bp from the transcription start site

Bound genes (6942):
7SK, A2M-AS1, AACS, AAGAB, AAR2, AARS2, AATF, ABCA11P, ABCA15P, ABCA17P, ABCA2, ABCA3, ABCA5, ABCA7, ABCA8, ABCB10, ABCB9, ABCC1, ABCC10, ABCC12, ABCC3, ABCD3, ABCG4, ABHD13, ABHD14A,
ABHD14A-ACY1, ABHD14B, ABHD16A, ABHD18, ABHD2, ABHD4, ABHD5, ABHD6, ABI2, ABLIM3, ABR, ABTB1, ABTB2, ABTB3, AC003043.1, AC003965.2, AC004069.1, AC004257.1, AC004466.3, AC004477.2, AC004637.1, AC004771.3, AC004771.4, AC004825.2, AC004839.2,
AC004854.2, AC004875.1, AC004917.1, AC005256.1, AC005280.1, AC005329.3, AC005332.1, AC005332.4, AC005379.1, AC005479.2, AC005523.1, AC005537.1, AC005546.1, AC005606.2, AC005696.1, AC005753.1, AC005757.1, AC005759.1, AC005779.2, AC005786.2, AC005828.3, AC005871.1, AC005944.1, AC005972.1, AC005972.3,
AC006116.5, AC006141.1, AC006213.2, AC006483.2, AC007250.1, AC007663.3, AC008115.4, AC008280.3, AC008438.2, AC008443.4, AC008555.3, AC008572.1, AC008655.1, AC008667.1, AC008667.3, AC008667.4, AC008686.1, AC008734.2, AC008738.1, AC008825.1, AC008897.2, AC009041.3, AC009126.1, AC009133.2, AC009163.7,
AC009262.1, AC009292.2, AC009309.1, AC009403.2, AC009509.2, AC009570.1, AC009955.3, AC010145.1, AC010198.1, AC010271.2, AC010319.3, AC010327.5, AC010463.2, AC010504.1, AC010547.2, AC010551.2, AC010761.6, AC010894.3, AC011445.2, AC011450.1, AC011472.3, AC011473.1, AC011473.2, AC012291.2, AC012313.7,
AC012358.3, AC012366.1, AC012368.1, AC012501.2, AC012560.1, AC012564.1, AC012615.1, AC012615.4, AC012645.4, AC013546.1, AC013564.1, AC013565.3, AC013731.1, AC015795.1, AC015813.4, AC016027.1, AC016586.1, AC016722.3, AC016773.1, AC018653.3, AC018695.6, AC018731.1, AC018755.1, AC018761.2, AC018904.2,
AC019118.2, AC019254.2, AC020978.4, AC022146.2, AC022164.1, AC022182.1, AC022367.1, AC022558.2, AC022916.4, AC022973.5, AC023794.6, AC024610.2, AC025048.1, AC025437.4, AC025580.3, AC026124.2, AC026461.3, AC026469.1, AC026691.1, AC027031.1, AC027031.2, AC027279.2, AC027682.2, AC027682.3, AC027688.1,
AC027801.3, AC027808.2, AC034114.2, AC040914.1, AC044849.1, AC051619.8, AC064807.3, AC068205.2, AC068418.1, AC068473.5, AC068580.1, AC068790.9, AC069148.1, AC069185.1, AC073263.2, AC073314.1, AC073842.2, AC074044.1, AC074212.1, AC074389.3, AC078846.1, AC079305.1, AC079447.1, AC083841.3, AC083880.1,
AC084018.1, AC084018.2, AC084082.1, AC087289.2, AC087521.1, AC087623.2, AC090415.2, AC090559.2, AC090587.2, AC090844.2, AC091062.1, AC091173.1, AC091271.1, AC091564.2, AC091614.1, AC091736.1, AC091965.1, AC092059.1, AC092431.1, AC092718.4, AC092720.1, AC092807.3, AC092944.1, AC093249.2, AC093297.1,
AC093512.1, AC093620.1, AC093904.1, AC094104.2, AC096920.1, AC097639.1, AC099329.1, AC099398.1, AC099524.1, AC099811.5, AC100793.2, AC100793.4, AC100803.3, AC100835.1, AC103691.2, AC103702.1, AC103724.3, AC103740.2, AC103925.1, AC103952.1, AC104237.1, AC104506.1, AC104521.1, AC104532.2, AC104534.1,
AC104564.2, AC105275.2, AC105345.1, AC106028.2, AC106799.1, AC106873.1, AC110285.6, AC111170.2, AC112236.2, AC113398.2, AC114546.2, AC114803.1, AC114956.1, AC115099.1, AC115522.1, AC117383.1, AC117394.2, AC117500.3, AC118658.1, AC118754.2, AC120024.1, AC120498.10, AC125494.1, AC125603.3, AC126773.6,
AC131391.1, AC133550.3, AC133919.2, AC133961.1, AC135012.2, AC135048.3, AC135279.4, AC137590.2, AC137630.3, AC137936.1, AC138207.4, AC142472.1, AC144450.1, AC144836.1, AC145124.1, AC145285.3, AC147067.2, AC233992.1, AC233992.3, AC242426.2, AC242426.3, AC243585.2, AC243830.3, AC245014.3, AC245052.1,
AC245884.9, AC254629.1, ACACB, ACAP3, ACAT2, ACBD3, ACBD5, ACER2, ACKR2, ACLY, ACOT11, ACOT13, ACOT8, ACOX3, ACP2, ACP5, ACP6, ACP7, ACSF3, ACSL3, ACSL6, ACSM3, ACSS2, ACTA2, ACTB,
ACTG1, ACTG1P25, ACTL6A, ACTMAP, ACTN3, ACTN4, ACVR1, ACVR1C, ACVRL1, ACY1, ACY3, ADA, ADAM17, ADAMTS1, ADAMTS12, ADAMTS3, ADAMTS7, ADAMTS7P4, ADAMTSL5, ADAP1, ADAP2, ADAT2, ADAT3, ADCY4, ADCY6,
ADCY7, ADCYAP1R1, ADD2, ADD3, ADGRA3P1, ADGRB3, ADGRE1, ADGRE5, ADGRG1, ADGRL1, ADGRL1-AS1, ADIPOR2, ADNP, ADORA2A, ADORA3, ADPRHL1, ADPRS, ADRA1D, ADRM1, AF001550.1, AF241728.1, AFAP1L1, AFF1, AFF3, AFMID,
AGAP1-IT1, AGAP3, AGBL5, AGBL5-AS1, AGFG1, AGK, AGK-DT, AGO1, AGO2, AGO3, AGPAT2, AGRN, AHCYL1, AHCYL2, AHCYP2, AHDC1, AHI1, AHI1-DT, AHNAK, AHRR, AHSA1, AIDA, AIF1L, AIFM3, AIM2,
AIMP1, AIPL1, AIRE, AIRIM, AJUBA, AK1, AK7, AKAP1, AKAP1-DT, AKAP7, AKAP8, AKNA, AKNAD1, AKR1B1, AKT1, AKT1S1, AKT2, AL008718.2, AL020997.2, AL022157.1, AL022313.2, AL031595.3, AL031651.2, AL031665.2, AL034428.1,
AL034548.1, AL035427.1, AL035541.1, AL049597.2, AL049651.2, AL049833.1, AL109976.1, AL118505.1, AL118522.1, AL121845.4, AL121885.3, AL121906.1, AL122023.1, AL132801.1, AL133342.1, AL133396.2, AL135818.1, AL136141.1, AL136361.1, AL137779.1, AL137802.2, AL137856.1, AL138762.1, AL138831.2, AL139246.5,
AL139288.1, AL139384.2, AL158151.3, AL158817.1, AL158832.1, AL158847.1, AL160004.1, AL160006.1, AL160291.1, AL161937.1, AL162231.2, AL162258.2, AL162591.2, AL163974.1, AL353593.1, AL353771.1, AL353803.2, AL354892.1, AL355482.1, AL355483.1, AL355803.1, AL356310.1, AL356488.2, AL356859.1, AL357033.3,
AL357054.4, AL357936.1, AL358613.2, AL359232.1, AL359710.1, AL360012.1, AL360268.2, AL365181.3, AL365255.1, AL365258.1, AL365436.2, AL390066.1, AL390760.1, AL449423.1, AL450267.1, AL451085.1, AL499627.1, AL512306.3, AL512625.2, AL513211.1, AL513314.1, AL590705.1, AL591845.1, AL592071.1, AL592431.2,
AL596094.1, AL645608.1, AL645608.2, AL663074.1, AL731577.1, AL807757.2, ALAD, ALAS1, ALDH1A2, ALDH1B1, ALDH1L1, ALDH3B1, ALDH3B2, ALDH7A1, ALDH9A1, ALDOA, ALDOC, ALG1, ALG10B, ALG3, ALK, ALKBH2, ALKBH3, ALKBH4, ALKBH5,
ALKBH7, ALOX5, ALPL, ALX4, ALYREF, AMBP, AMD1, AMN1, AMN1-AS1, AMPD2, AMZ2, AMZ2P1, ANAPC11, ANAPC13, ANAPC15, ANAPC2, ANG, ANGPTL6, ANK1, ANKH, ANKLE2, ANKRD12, ANKRD18B, ANKRD19P, ANKRD2,
ANKRD24, ANKRD26, ANKRD33BP1, ANKRD34C-AS1, ANKRD35, ANKRD36, ANKRD36B, ANKRD40, ANKRD42, ANKRD42-DT, ANKRD46, ANKRD54, ANKRD6, ANKRD62, ANKS1A, ANKS1B, ANKS6, ANO1, ANO10, ANO3, ANO6, ANO8, ANP32A, ANPEP, ANXA11,
ANXA2R, ANXA3, ANXA6, AOPEP, AP000347.2, AP000424.2, AP000474.1, AP000547.3, AP000769.2, AP001099.1, AP001107.5, AP001160.3, AP001180.2, AP001189.5, AP001267.4, AP001363.2, AP001432.1, AP001453.2, AP001619.1, AP001972.4, AP002815.1, AP003031.1, AP003068.1, AP003119.3, AP003392.4,
AP003419.2, AP004609.1, AP004609.3, AP005329.3, AP006547.1, AP1B1, AP1G1, AP1G2, AP1M1, AP1S1, AP2S1, AP3B1, AP3B2, AP3M2, AP3S2, AP4B1, AP4E1, AP4S1, APBB2, APC, APC2, APEX2, API5, APLNR, APLP1,
APOB, APOBEC3B, APOC1P1, APOE, APOL2, APOL4, APOLTP, APOO, APRT, AQP10, AQP11, AQP6, AQP8, AQR, ARAF, ARAP1, ARF1, ARF4, ARF6, ARG2, ARHGAP1, ARHGAP21, ARHGAP22, ARHGAP24, ARHGAP31-AS1,
ARHGAP40, ARHGAP45, ARHGAP8, ARHGDIB, ARHGEF1, ARHGEF10L, ARHGEF12, ARHGEF15, ARHGEF16, ARHGEF17, ARHGEF19, ARHGEF3, ARHGEF7, ARHGEF7-AS2, ARID1A, ARID1B, ARID2, ARID3A, ARIH2, ARK2N, ARL11, ARL14EP, ARL15, ARL2BP, ARL2BPP10,
ARL3, ARL5C, ARL6IP1, ARL6IP4, ARL8B, ARMC12, ARMH1, ARMH3, ARPC1A, ARPC4, ARPC4-TTLL3, ARPC5, ARPC5L, ARPIN, ARPIN-AP3S2, ARRB1, ARRDC1, ARRDC1-AS1, ARRDC2, ARSD, ARSF, ARSG, ARSL, ART5, ARTN,
ARVCF, ASAH1, ASAP3, ASB1, ASB2, ASB6, ASCC2, ASF1B, ASGR1, ASH1L, ASL, ASPDH, ASPHD2, ASPSCR1, ASS1, ASTL, ASXL1, ASXL2, ATAD1, ATAD2B, ATAD3A, ATAD5, ATF1, ATF3, ATF6,
ATF6-DT, ATF7, ATF7-NPFF, ATF7IP2, ATG10, ATG14, ATG16L1, ATG16L2, ATG2A, ATG3, ATG4B, ATG4D, ATG7, ATIC, ATL2, ATM, ATMIN, ATOSA, ATOSB, ATP10D, ATP11B, ATP13A1, ATP13A2, ATP13A4, ATP1A1,
ATP1B3, ATP23, ATP2A3, ATP2B1, ATP2B1-AS1, ATP2B4, ATP2C1, ATP2C2, ATP5F1D, ATP5F1E, ATP5MC1, ATP5MC2, ATP5ME, ATP5MJ, ATP5MK, ATP5PD, ATP5PF, ATP6V0A1, ATP6V0A2, ATP6V0CP3, ATP6V0E2, ATP6V1B2, ATP6V1G2, ATP6V1G2-DDX39B, ATP7B,
ATP8A2, ATP8B1-AS1, ATP8B3, ATP8B4, ATPAF1, ATR, ATXN2, ATXN2L, ATXN7L3, AUP1, AURKAIP1, AURKB, AVPI1, AZI2, AZIN2, B3GALT1-AS1, B3GALT5, B3GALT5-AS1, B3GNT2, B3GNT3, B3GNT4, B3GNT5, B4GALT1, B4GALT1-AS1, B4GALT7,
B4GAT1, B4GAT1-DT, B9D1, BAG3, BAHCC1, BAHD1, BAIAP2, BAIAP2-DT, BAIAP2L1, BAIAP3, BAK1, BAMBI, BANF1, BARHL1, BATF2, BATF3, BAZ2A, BBC3, BBS1, BBS2, BCAN-AS2, BCAP29, BCAR1, BCAR3, BCAS4,
BCAT2, BCCIP, BCKDK, BCL10, BCL2L1, BCL2L12, BCL3, BCL6, BCL9L, BCOR, BCORL1, BCRP2, BDH1, BEAN1, BEAN1-AS1, BECN1, BEGAIN, BEND3, BEND6, BFSP2-AS1, BHLHE22-AS1, BHLHE23, BHLHE40-AS1, BICD1, BICD2,
BICDL1, BICDL2, BIK, BIRC3, BIVM, BLM, BLOC1S1, BLOC1S2, BLOC1S3, BLOC1S5, BLOC1S5-TXNDC5, BLOC1S6, BMAL1, BMERB1, BMF, BMI1, BMP1, BMP7, BMS1, BMS1P4, BMS1P4-AGAP5, BNIP1, BNIP2, BNIP3, BNIP3L,
BOD1L1, BOLA1, BOLA3, BOLA3-DT, BORA, BORCS8, BPESC1, BPHL, BPIFB1, BPTF, BRAF, BRAT1, BRD2, BRD3OS, BRD4, BRF1, BRF2, BRK1, BRMS1, BROX, BRPF1, BRSK1, BRWD1, BSCL2, BSDC1,
BSG, BTBD1, BTBD19, BTBD2, BTBD6, BTBD7, BTBD9, BTG1, BTG2, BTG2-DT, BTN3A1, BTN3A2, BUB1B, BUB3, BUD13, BUD13-DT, BUD31, BX255925.1, BYSL, C10orf53, C10orf88, C11orf21, C11orf24, C11orf58, C11orf68,
C11orf98, C12orf57, C14orf180, C14orf93, C15orf40, C15orf62, C16orf95-DT, C17orf58, C17orf67, C17orf75, C19orf12, C19orf38, C19orf53, C19orf84, C1orf105, C1orf159, C1orf167, C1QTNF1, C1QTNF6, C1QTNF8, C1RL, C1RL-AS1, C1S, C2, C20orf144,
C20orf203, C21orf58, C2CD5, C2orf15, C2orf42, C2orf72, C3, C4orf36, C4orf46, C5orf15, C5orf22, C5orf24, C5orf34, C6orf47, C6orf62, C8B, C8G, C9orf43, C9orf78, CA11, CA13, CA7, CA9, CAB39, CABIN1,
CABLES1, CABLES2, CABP1, CABP1-DT, CABP4, CACHD1, CACNA1A, CACNA1B-AS2, CACNA1E, CACNA2D1, CACNB1, CACNB3, CACTIN, CACUL1, CACYBP, CAGE1, CALCRL, CALHM3, CALM1, CALM3, CALML4, CALR, CAMK2B, CAMK2D, CAMK2N1,
CAMKK1, CAMKK2, CAMLG, CAMSAP1, CAMSAP2, CAMSAP3, CAMTA1, CAMTA2, CAND2, CANX, CAP1, CAPN1, CAPN1-AS1, CAPN10, CAPN5, CAPNS1, CAPRIN1, CAPRIN2, CAPS, CAPS2, CAPZB, CARD10, CARD11, CARD19, CARD6,
CARD8, CARM1, CARS2, CASC11, CASP10, CASP7, CASP9, CASTOR1, CASTOR3P, CATSPERD, CATSPERG, CBFB, CBLL1, CBLL1-AS1, CBR3-AS1, CBX1, CBX3, CBX3P2, CBX8, CC2D1B, CC2D2B, CCAR1, CCDC110, CCDC117, CCDC12,
CCDC124, CCDC127, CCDC13, CCDC136, CCDC137, CCDC137P1, CCDC14, CCDC142, CCDC144CP, CCDC149, CCDC159, CCDC163, CCDC190, CCDC192, CCDC194, CCDC24, CCDC25, CCDC33, CCDC33-AS1, CCDC42, CCDC59, CCDC6, CCDC61, CCDC63, CCDC69,
CCDC7, CCDC71, CCDC71L, CCDC78, CCDC8, CCDC85A, CCDC85C, CCDC88B, CCDC88C, CCDC92B, CCDC9B, CCER1, CCL22, CCL24, CCN5, CCNB1IP1, CCNB3, CCNC, CCND1, CCNG1, CCNI, CCNI2, CCNJL, CCNK, CCNL1,
CCPG1, CCR10, CCR5, CCR5AS, CCR6, CCR7, CCRL2, CCSER2, CCT4, CCT6B, CCT7, CCZ1P1, CD19, CD226, CD24, CD244, CD247, CD248, CD300A, CD300LG, CD37, CD48, CD55, CD7, CD70,
CD72, CD79B, CD81, CD83, CD8A, CD9, CDAN1, CDC14B, CDC25B, CDC25C, CDC26, CDC34, CDC37, CDC42BPA, CDC42BPG, CDC42SE1, CDC6, CDC73, CDCA5, CDCA7, CDCA8, CDCP2, CDH13-AS2, CDIPT, CDIPTOSP,
CDK10, CDK11A, CDK11B, CDK13, CDK17, CDK18, CDK19, CDK2AP2, CDK5RAP1, CDK5RAP2, CDKL5, CDKN1A, CDKN2A, CDKN2AIP, CDKN2B-AS1, CDKN2C, CDKN2D, CDNF, CDT1, CDYL, CDYL-AS1, CEACAM1, CEACAM16-AS1, CEACAM20, CEACAM21,
CEBPA, CEBPA-DT, CELA3B, CELF1, CELF5, CELSR2, CEMIP2, CEMP1, CENPB, CENPP, CENPQ, CENPT, CENPU, CEP112, CEP120, CEP152, CEP164, CEP170, CEP57, CEP63, CEP76, CEPT1, CERCAM, CERK, CERKL,
CERS1, CERS4, CERS5, CES5A, CFAP20, CFAP206, CFAP251, CFAP276, CFAP418-AS1, CFAP45, CFAP61, CFAP65, CFAP68, CFAP73, CFAP74, CFDP1, CFL1, CFL1P1, CFLAR, CGB1, CH25H, CHAC1, CHCHD2, CHCHD2P1, CHCHD4,
CHCHD6, CHCHD7, CHCT1, CHD1L, CHD6, CHFR, CHGA, CHIC2, CHIT1, CHMP2A, CHMP6, CHN1, CHN2, CHPF, CHRDL2, CHRNA3, CHRNA5, CHRNA7, CHST11, CHST12, CHST2, CHST9, CIAO2A, CIAO3, CIB1,
CIB3, CIB4, CIBAR2, CIITA, CILK1, CILP, CILP2, CIMAP1D, CIMAP3, CIRBP, CISD1, CISTR, CIT, CITED1, CITED2, CITED4, CIZ1, CKLF, CKLF-CMTM1, CKS2, CLASP1, CLASP2, CLCN2, CLCNKB, CLDN14-AS1,
CLDN23, CLDND1, CLEC16A, CLEC2D, CLEC4OP, CLHC1, CLIC1, CLIC3, CLIC4, CLIC5, CLIP1, CLIP2, CLK1, CLK3, CLMP, CLNS1A, CLPB, CLPTM1, CLPTM1L, CLPX, CLSTN1, CLSTN3, CLTB, CLTC, CLU,
CLUH, CLUL1, CMBL, CMPK2, CMTM3, CMTM4, CMTM8, CMTR1, CMTR2, CNBD2, CNDP1, CNEP1R1, CNGB1, CNIH2, CNIH3, CNKSR1, CNN1, CNN2, CNNM3, CNOT1, CNOT11, CNOT6, CNP, CNR2, CNTN2,
CNTNAP1, CNTNAP2, CNTRL, CNTROB, COA1, COA6, COA6-AS1, COA7, COCH, COG1, COG2, COG4, COIL, COL15A1, COL16A1, COL19A1, COL1A1, COL27A1, COL6A1, COL6A4P1, COL8A2, COL9A2, COLEC11, COMMD1, COMMD2,
COMMD7, COMT, COMTD1, COPS2, COPS7B, COPS8, COPS8-DT, COPS9, COPZ1, COPZ2, COQ2, COQ8A, COQ8B, CORO1A, CORO6, CORO7, COTL1, COX15, COX16, COX5A, COX5B, COX6CP5, COXFA4, COXFA4L3, CPA1,
CPA6, CPAMD8, CPAP, CPD, CPLX2, CPNE5, CPNE7, CPNE9, CPOX, CPSF1, CPSF3, CPSF4, CPSF6, CPT1A, CPT1C, CPT2, CPTP, CPXM1, CRACD, CRACR2A, CRACR2B, CRAMP1, CRB2, CRBN, CRCP,
CREB3L1, CREB5, CREBZF, CRELD1, CRIP1P1, CRIPT, CRK, CRKL, CRLF3, CRNKL1, CROCC, CROCCP2, CRPPA-AS1, CRTAP, CRTC1, CRTC2, CRTC3-AS1, CRYBA4, CRYBB1, CRYBB2P1, CRYBG1, CRYBG2, CRYL1, CRYM, CRYZ,
CRYZL1, CSAG1, CSAG4, CSDE1, CSE1L-DT, CSF2RB, CSF3R, CSGALNACT1, CSHL1, CSK, CSKMT, CSNK1D, CSNK1E, CSNK1G2, CSNK1G3, CSNK2A1, CSNK2A2, CSNK2B, CSRNP1, CSRP1, CST9, CSTB, CSTF3, CSTF3-DT, CSTPP1,
CT62, CT75, CTBP1-DT, CTBP2, CTC1, CTCFL, CTDNEP1, CTDP1, CTDP1-DT, CTDSP1, CTDSPL, CTDSPL2, CTIF, CTNNAL1, CTNNB1, CTNNBIP1, CTNNBIP1-AS1, CTNND1, CTNS, CTPS1, CTSA, CTSB, CTSD, CTSF, CTSH,
CTSV, CTSW, CTSZ, CTTNBP2, CTTNBP2NL, CUEDC1, CUEDC2, CUL7, CUL9, CUTC, CUX1, CX3CR1, CXXC4-AS1, CXXC5, CYB561A3, CYB5D1, CYB5D2, CYB5R3, CYCS, CYFIP2, CYGB, CYLD, CYP1A1, CYP20A1, CYP2A7,
CYP2AB1P, CYP2E1, CYP2R1, CYP2U1, CYP3A5, CYP4B1, CYP4F11, CYP4F22, CYP4V2, CYP51A1-AS1, CYRIB, CYTH4, DAAM1, DAB2IP, DACT3, DACT3-AS1, DAGLB, DALRD3, DAND5, DAPK3, DAPP1, DAZAP1, DBF4B, DBIL5P, DBNDD1,
DBP, DCAF11, DCAF15, DCAF5, DCAF7, DCAF8, DCAKD, DCDC1, DCLRE1B, DCP1A, DCPH1, DCTN2, DCTPP1, DCUN1D3, DDA1, DDB1, DDI2, DDIAS, DDIT4, DDOST, DDR1, DDX1, DDX11, DDX18, DDX20,
DDX23, DDX31, DDX41, DDX46, DDX47, DDX49, DDX51, DDX55, DDX59-AS1, DDX6, DEF6, DEF8, DEFB122, DEFB124, DEGS1, DEK, DENND1C, DENND2D, DENND3, DENND3-AS1, DENND4A, DENND4B, DENND6A, DENND6A-DT, DENND6B,
DENR, DEPDC5, DEPP1, DET1, DEXI, DFFA, DGAT1, DGCR2, DGCR6L, DGCR8, DGKA, DGKE, DGKG, DGKQ, DGKZ, DHDH, DHRS13, DHRS3, DHRS4-AS1, DHX16, DHX33, DHX58, DHX8, DHX9, DIO2,
DIP2A, DIP2B, DIPK1B, DIPK2A, DIRAS1, DIRAS3, DISP1, DISP3, DKFZP434A062, DKK3, DLEU1-AS1, DLEU2, DLGAP4, DLGAP4-AS1, DLK2, DLST, DLX1, DMAP1, DMRTC2, DNAAF1, DNAAF3, DNAAF6, DNAH1, DNAH11, DNAH12,
DNAH2, DNAH7, DNAI1, DNAI4, DNAJB1, DNAJB4, DNAJB6, DNAJC1, DNAJC11, DNAJC13, DNAJC2, DNAJC21, DNAJC24, DNAJC25, DNAJC25-GNG10, DNAJC6, DNAJC8, DNAJC9, DNAJC9-AS1, DNM1, DNM1L, DNM2, DNMT3B, DNPH1, DNTTIP1,
DOC2A, DOCK6, DOCK7, DOCK7-DT, DOCK8, DOHH, DOK3, DOK4, DOK7, DOLPP1, DOP1A, DOP1B, DPEP2, DPF1, DPF2, DPH1, DPH7, DPM1, DPM3, DPP3, DPP4, DPP7, DPP8, DPP9, DPY19L1,
DPY19L3, DPY19L3-DT, DPY19L4, DPYSL5, DR1, DRAM1, DRAM2, DRAP1, DRC3, DRG2, DROSHA, DST, DSTYK, DTD1, DTNB, DTWD1, DTX4, DUS1L, DUS2, DUS3L, DUSP1, DUSP10, DUSP13B, DUSP15, DUSP19,
DUSP2, DUSP22, DUSP26, DUSP5, DUSP8, DVL3, DYM, DYNC1LI2, DYNC1LI2-DT, DYNC2I1, DYNLT2B, DYSF, E2F2, E2F3, E2F4, E2F6, E2F7, E2F8, EAF1, EAPP, EARS2, EBF4, EBI3, ECD, ECE1,
ECH1, ECHDC2, ECI2, ECI2-DT, ECSIT, EDARADD, EDC4, EDEM2, EDF1, EDN1, EDN2, EDRF1-AS1, EEA1, EED, EEF1A1P23, EEF1A1P46, EEF1AKMT3, EEF1B2, EEF2K, EEFSEC, EEIG1, EEPD1, EFCAB11, EFCAB7, EFEMP2,
EFHB, EFHC1, EFHC2, EFL1, EFNA3, EFNA4, EFNA4-EFNA3, EFNB1, EGFL7, EGFLAM, EGLN3, EGR1, EGR2, EGR3, EGR4, EHBP1L1, EHD1, EHD2, EHD4, EHMT1, EHMT2, EI24, EID2B, EIF1, EIF1AD,
EIF2B2, EIF2B3, EIF2D, EIF2S2, EIF3G, EIF3J, EIF3J-DT, EIF3L, EIF4A3, EIF4E, EIF4E3, EIF4EBP3, EIF4G2, EIF4H, EIF5, EIF5A2, EIF5B, EIF6, ELANE, ELAPOR1, ELAVL1, ELF1, ELF2, ELFN2, ELK1,
ELK3, ELK4, ELL, ELL3, ELMO1, ELMOD2, ELMOD3, ELN, ELN-AS1, ELOA-AS1, ELOVL1, ELOVL6, ELP5, ELP6, EMC1-AS1, EMC10, EMC6, EMC9, EME2, EMG1, EMG1-1, EMID1, EMILIN1, EML1, EML2,
EML3, EML4, EML6, EMP2, EMX2, EMX2OS, ENAH, ENC1, ENDOD1, ENGASE, ENHO, ENKUR, ENO1, ENO1-AS1, ENO3, ENOSF1, ENPP3, ENSG00000064489, ENSG00000105793, ENSG00000105889, ENSG00000111850, ENSG00000120341, ENSG00000120709, ENSG00000122043, ENSG00000124593,
ENSG00000130703, ENSG00000132832, ENSG00000140650, ENSG00000141979, ENSG00000142539, ENSG00000144455, ENSG00000145391, ENSG00000148362, ENSG00000149557, ENSG00000152926, ENSG00000154874, ENSG00000156273, ENSG00000158169, ENSG00000159216, ENSG00000159239, ENSG00000163156, ENSG00000168852, ENSG00000169084, ENSG00000169093, ENSG00000170919, ENSG00000171570, ENSG00000176222, ENSG00000176700, ENSG00000177418, ENSG00000178082,
ENSG00000179082, ENSG00000180071, ENSG00000181222, ENSG00000183308, ENSG00000184012, ENSG00000184068, ENSG00000185168, ENSG00000186301, ENSG00000186854, ENSG00000188223, ENSG00000188365, ENSG00000196295, ENSG00000197099, ENSG00000197182, ENSG00000197536, ENSG00000197912, ENSG00000197943, ENSG00000198106, ENSG00000200649, ENSG00000201384, ENSG00000202344, ENSG00000202360, ENSG00000203804, ENSG00000204055, ENSG00000204860,
ENSG00000204872, ENSG00000205312, ENSG00000205534, ENSG00000213082, ENSG00000213189, ENSG00000213204, ENSG00000213560, ENSG00000213783, ENSG00000213904, ENSG00000214106, ENSG00000214369, ENSG00000214743, ENSG00000214826, ENSG00000214857, ENSG00000215023, ENSG00000215154, ENSG00000215237, ENSG00000215447, ENSG00000216519, ENSG00000216802, ENSG00000217372, ENSG00000217801, ENSG00000220347, ENSG00000223398, ENSG00000223403,
ENSG00000223478, ENSG00000223653, ENSG00000223745, ENSG00000223768, ENSG00000224032, ENSG00000224126, ENSG00000224149, ENSG00000224157, ENSG00000224220, ENSG00000224321, ENSG00000224467, ENSG00000224579, ENSG00000224614, ENSG00000224988, ENSG00000225046, ENSG00000225138, ENSG00000225216, ENSG00000225413, ENSG00000225506, ENSG00000225857, ENSG00000225931, ENSG00000225938, ENSG00000225969, ENSG00000226212, ENSG00000226314,
ENSG00000226419, ENSG00000226435, ENSG00000226510, ENSG00000226580, ENSG00000226803, ENSG00000226818, ENSG00000226819, ENSG00000226938, ENSG00000226944, ENSG00000226945, ENSG00000226954, ENSG00000227036, ENSG00000227038, ENSG00000227245, ENSG00000227398, ENSG00000227482, ENSG00000227543, ENSG00000227775, ENSG00000227776, ENSG00000227790, ENSG00000228144, ENSG00000228265, ENSG00000228323, ENSG00000228327, ENSG00000228432,
ENSG00000228613, ENSG00000228667, ENSG00000229086, ENSG00000229143, ENSG00000229237, ENSG00000229291, ENSG00000229334, ENSG00000229365, ENSG00000229388, ENSG00000229407, ENSG00000229498, ENSG00000229511, ENSG00000229559, ENSG00000229749, ENSG00000229766, ENSG00000229786, ENSG00000229931, ENSG00000229947, ENSG00000229949, ENSG00000230051, ENSG00000230084, ENSG00000230091, ENSG00000230124, ENSG00000230138, ENSG00000230185,
ENSG00000230526, ENSG00000230530, ENSG00000230570, ENSG00000230731, ENSG00000231207, ENSG00000231471, ENSG00000231703, ENSG00000231715, ENSG00000231808, ENSG00000231909, ENSG00000231933, ENSG00000231991, ENSG00000232022, ENSG00000232065, ENSG00000232104, ENSG00000232355, ENSG00000232756, ENSG00000232874, ENSG00000232897, ENSG00000232983, ENSG00000233098, ENSG00000233246, ENSG00000233396, ENSG00000233483, ENSG00000233529,
ENSG00000233547, ENSG00000233695, ENSG00000234193, ENSG00000234233, ENSG00000234629, ENSG00000234896, ENSG00000235021, ENSG00000235113, ENSG00000235214, ENSG00000235237, ENSG00000235525, ENSG00000235910, ENSG00000235944, ENSG00000236008, ENSG00000236146, ENSG00000236269, ENSG00000236591, ENSG00000237054, ENSG00000237073, ENSG00000237166, ENSG00000237352, ENSG00000237380, ENSG00000237436, ENSG00000237525, ENSG00000237555,
ENSG00000237879, ENSG00000237945, ENSG00000237947, ENSG00000237980, ENSG00000238058, ENSG00000238132, ENSG00000238164, ENSG00000238166, ENSG00000238279, ENSG00000238290, ENSG00000239203, ENSG00000239280, ENSG00000239503, ENSG00000239569, ENSG00000239828, ENSG00000239899, ENSG00000239944, ENSG00000239969, ENSG00000240052, ENSG00000240063, ENSG00000240180, ENSG00000240477, ENSG00000240790, ENSG00000240875, ENSG00000241146,
ENSG00000241353, ENSG00000241641, ENSG00000242073, ENSG00000242162, ENSG00000242948, ENSG00000243491, ENSG00000243705, ENSG00000243802, ENSG00000244036, ENSG00000244310, ENSG00000244676, ENSG00000244879, ENSG00000245261, ENSG00000245322, ENSG00000245552, ENSG00000245694, ENSG00000245750, ENSG00000245904, ENSG00000245910, ENSG00000245958, ENSG00000246263, ENSG00000246560, ENSG00000248114, ENSG00000248121, ENSG00000248235,
ENSG00000248538, ENSG00000248861, ENSG00000248884, ENSG00000248986, ENSG00000248996, ENSG00000249141, ENSG00000249253, ENSG00000249259, ENSG00000249406, ENSG00000249540, ENSG00000249679, ENSG00000249740, ENSG00000249840, ENSG00000249976, ENSG00000250061, ENSG00000250103, ENSG00000250159, ENSG00000250222, ENSG00000250264, ENSG00000250299, ENSG00000250462, ENSG00000250644, ENSG00000250656, ENSG00000250698, ENSG00000250938
